Organism: Homo sapiens
Source: Harmonizome dataset DisGeNET Gene-Disease Associations
Set type: disease
Association: gene-disease associations curated from genetic association studies
Measurement: genetic association by data aggregation from genome-wide association and other genetic association studies

Genes (27):
ATXN1, ATXN2, ATXN3, CACNA1A, CACNA1G, COG5, COG8, DEGS1, DNAJC19, DNAJC3, DNM1L, DNMT1, FA2H, FARS2, KIF1A, LY6E, MCOLN1, OPA1, RARS2, SLC35A2, SPTAN1, TBCD, TBP, TRAPPC6B, TRRAP,
TWNK, ZNHIT3

Gene set: Atrophy/Degeneration Affecting The Brainstem
Link: https://www.disgenet.org/browser/0/1/0/C4024900
